Organism: Mus musculus
Source: TFLink, small-scale evidence

Targets (15):
- Abcg2 (ATP binding cassette subfamily G member 2 (Junior blood group)): inferred by curator [TRRUST]; PMID 24189494, 29087512
- Amh (anti-Mullerian hormone): inferred by curator [TRRUST]; PMID 12917325, 29087512, 12907682
- Cga (glycoprotein hormones, alpha subunit): inferred by curator [TRRUST]; PMID 12920232, 29087512
- Cyp11a1 (cytochrome P450, family 11, subfamily a, polypeptide 1): inferred by curator [TRRUST]; PMID 19477906, 9013760, 22199361, 17218410, 29087512
- Cyp17a1 (cytochrome P450, family 17, subfamily a, polypeptide 1): inferred by curator [TRRUST]; PMID 12765518, 29087512
- Cyp26b1 (cytochrome P450, family 26, subfamily b, polypeptide 1): inferred by curator [TRRUST]; PMID 21757499, 29087512
- Gnrh1 (gonadotropin releasing hormone 1): inferred by curator [TRRUST]; PMID 19095772, 29087512
- Hsd3b4 (hydroxy-delta-5-steroid dehydrogenase, 3 beta- and steroid delta-isomerase 4): inferred by curator [TRRUST]; PMID 12765518, 29087512
- Inha (inhibin alpha): inferred by curator [TRRUST]; PMID 23326390, 29087512
- Lhb (luteinizing hormone beta): inferred by curator [TRRUST]; PMID 22865884, 29087512, 17244763
- Nr0b1 (nuclear receptor subfamily 0, group B, member 1): inferred by curator [TRRUST]; PMID 11923472, 9658405, 29087512
- Pou5f1 (POU domain, class 5, transcription factor 1): inferred by curator [TRRUST]; PMID 29087512, 22281008
- Sox9 (SRY (sex determining region Y)-box 9): inferred by curator [TRRUST]; PMID 29087512, 22215485, 22294746
- Star (steroidogenic acute regulatory protein): inferred by curator [TRRUST]; PMID 15026184, 29087512, 10919277
- Vnn1 (vanin 1): inferred by curator [TRRUST]; PMID 15590666, 29087512

Transcription factor: Sf1 (splicing factor 1)
